# Saponaretin

Organism: Homo sapiens
Source: Probes & Drugs

Targets (11):
- KDM4E (lysine demethylase 4E): biochemical pActivity 4.55
- TGR: biochemical pActivity 4.15
- NTSR1 (neurotensin receptor 1): biochemical pActivity 5.57
- RECQL (RecQ like helicase): biochemical pActivity 4.45
- L3MBTL1 (L3MBTL histone methyl-lysine binding protein 1): biochemical pActivity 4.8
- POLB (DNA polymerase beta): biochemical pActivity 5.05
- APEX1 (apurinic/apyrimidinic endodeoxyribonuclease 1): biochemical pActivity 4.9
- KMT2A (lysine methyltransferase 2A): biochemical pActivity 4.45
- ALDH1A1 (aldehyde dehydrogenase 1 family member A1): biochemical pActivity 4.55
- GAA (alpha glucosidase): biochemical pActivity 4.45
- MEN1 (menin 1): biochemical pActivity 4.45
